single-strand break-containing DNA binding
Candida albicans SC5314, Gene Ontology annotations

Binding to damaged DNA containing single-strand breaks (SSBs).

Identifier: GO:1990165
Synonyms: single-strand break-containing damaged DNA binding; SSB-containing DNA binding
Parent terms: is a damaged DNA binding
Aspect: molecular function
Evidence codes: IBA biological aspect of ancestor; IEA electronic annotation

Genes annotated directly (2):
- CAALFM_CR03590CA (DNA 5'-adenosine monophosphate hydrolase): enables, IEA; IBA
- CAALFM_CR03440WA (uncharacterized protein): enables, IEA; IBA
